Organism: Mus musculus
Source: ChIP-Atlas target genes
Method: ChIP-seq peaks within 1 kb of the transcription start site, averaged over public experiments; at most 1,000 genes are listed

Genes ranked by mean peak score (1000):
Rrs1, Gm13276, Gm3667, Gm10406, Gm3739, 2610042L04Rik, Gm2237, H2-T7, Gm51573, Gm3752, Gm13285, Gm13272, Frmd3, Mogat1, Pparg, Diras2, Dbx2, Clcn4, Inpp4b, Raet1e, Raet1a, Gxylt2, Gldn, Cthrc1, Fam107a,
Ctxnd1, Prss12, Slc35f3, Csgalnact1, Gm13290, Gm13289, H2-K1, St6galnac5, Cdh20, H2-T3, H2-Q9, H2-Q7, Abcg4, Gm13287, Uggt2, Nxph2, Gm13275, Bhlha9, Qrfprl, Htr4, Myo16, Frem3, Sdc3, Foxi2, Or10c1,
Slc10a4, Coch, Fgf20, Slc16a12, Adamts20, Adarb1, Cd248, Lrp13, Dux, Dtna, Rgs8, Or2i1, Gabrb1, Shisal2b, Htr1a, Alkal1, Rfx6, Sqor, H2-T11-ps, H60b, Palld, Spag6, Slc35f1, Lama3, Rasgrf2,
Grm5, Tmem130, Fut4, Dcdc2c, Cd34, Dusp26, Gsap, Gabra2, Colgalt2, Gpr149, Khdrbs2, Dpp10, Spon1, Pvalb, Ripply2, Pth2r, Apbb1ip, Chst9, Trank1, Fhl2, Slc26a4, Jph1, Gpr158, Slc5a8, Acvr1c,
Gpc5, Kcnk4, Moxd1, Gpr68, Slc22a3, Rims1, Magel2, Pgm5, Gda, Otulinl, Erg, Ucp1, Pkp1, Crhbp, Ppp4r4, Coro2a, Fam149a, Alox5, Dok6, Adgrl3, Ntsr2, H2-T5, Gjb6, Cav2, Tbc1d30,
Gpr45, Npbwr1, Tcf24, AI593442, E030030I06Rik, Smad9, Grm3, 1110032F04Rik, Gucy1a1, Plppr5, Pcdhac1, Slc7a2, Rnf152, Nrip3, Sycp1, Rgmb, Cntnap2, Gstk1, Cntn1, Klf14, Bmp3, Ryr2, Klhl1, Gramd1b, Prlhr,
Scin, Gm3411, Glrb, Gabrq, Gm3264, Rhoj, Sntg1, Cldn23, Mtus2, Oxct2a, Tc2n, Nkx3-1, Lrp1b, H2-Q8, H2-Q6, Erich5, Alkal2, Tacstd2, St3gal6, Pfdn4, Cyp24a1, Sbspon, H2-Q4, Tent5a, Slc18a2,
Fermt1, Ap1s3, Ndnf, Vipr2, Rasgef1a, Cckbr, Cacng2, Tgfbi, Cav1, Cd302, Thsd7b, Meioc, Lhfpl3, Gucy1b1, Ptgdr, Prss23, Elmod1, Pgbd5, Me3, Arg2, Klhl40, Ppp1r3d, Fam217b, Ntrk2, Mcub,
Sspn, Syt15, Gm3696, Sfrp5, Disc1, Smpd3, L3mbtl4, Npy2r, Degs2, Tmem163, Gm7347, Snx22, Nt5e, Bean1, Lgi2, Fam114a1, Cldn1, Stxbp5l, H2-Q10, Calb1, Fam89a, Avpr1a, Kif12, Trpc6, Pllp,
Flt3, Tmcc3, Ptpro, Medag, Adad1, Col6a6, Snap91, Epha6, Drd1, Mrap2, Atp6v1c2, Larp6, Podxl2, Jakmip3, Fgf14, Acot5, Qpct, Lgr5, Ryr3, Nlgn1, Gpr26, H2-L, H2-D1, Caly, Adamts18,
Hoxd12, Kcnq5, Sox18, Gatm, Slc22a21, H2-Q1, Olfml2b, Papss2, Luzp2, Greb1l, Gfra3, Ca7, Ikzf1, H2-T13, Fem1al, Tmem132d, Ttll8, Sh3bp5, Pdlim2, Frzb, Far2, Pabpc1l2b, Dpp6, Anxa5, 1810062G17Rik,
Edn3, Syt12, Srd5a2, Sidt1, Marchf1, Ctdspl, Nkd2, Ptx3, Nphs2, Sync, Trmt9b, Htra4, Grik1, Cdh13, Rrad, Deup1, Cacng3, Ebf4, Fam184a, Prok2, Dbndd2, Brinp3, Pkib, Zfp469, Sgcz,
Cfap299, Parp12, Fam184b, Dsc3, Ucn, Kcnj6, Meox2, Taf7l2, Chodl, Mtnr1b, Sybu, Necab2, Ido1, Gabra4, Afap1l1, Sox30, Cd83, Kcnv1, Itpr2, Kcnk6, Dtx4, Chrna3, Trim58, Alk, Vamp5,
Dzip1, Eya4, Arpp21, Calcr, Tmem181a, Rbfox1, Cpm, Thrb, Chgb, Slc5a7, Cpxm2, Zfp804b, Lpcat2, Gabbr2, Ano5, Vsir, Kcnk2, Rab32, Tssk3, Foxl3, Fam229a, Gpr176, Lrrc7, Slc1a2, Nalf1,
Tmem215, Stk32b, Nova2, Cacna1g, Sema6d, Kcna6, P2ry2, Kndc1, Gpm6b, Galr1, Adap2, Slc16a14, Il12rb2, Hoxb1, Aldh1a2, Lsamp, Sytl4, Adam11, Slc5a1, Ralyl, Slc60a1, Cfap206, Atp2b3, Robo2, Fam110c,
Wscd1, Bace2, Slc9a7, Rap1gap, Rtn4r, Arsb, Plxnc1, Limch1, Gas6, Acot12, Vwc2, Mixl1, Slc22a15, Il17rb, Chdh, Zim1, Gpr83, Erich6, Syce1, Pcdh1, Irx6, Cdcp1, Bmp8b, Prr18, Slc22a4,
Stac, Itga4, Enpp1, Scnn1g, Gnas, Zfp964, Pakap, Skap1, Ghsr, Dpyd, Topaz1, Dclk1, Acot1, Pkdrej, Rasgrp1, Cbln2, Slc44a5, Dync1i1, Slc6a20a, Adra1b, Rgs7, Opcml, Ajm1, Il15ra, Gdf10,
Asmt, Arhgap31, Olfm1, Hrh2, Sgo2b, Pld1, Adcyap1r1, Tnfrsf19, Atp2b2, Spmap2l, Itga2, Pdzrn4, Kcnj2, Tcfl5, Gpr37, Sowahc, H2-T10, Ntsr1, Slc6a3, Rnf150, Gal, Sstr5, Ereg, Col14a1, Slc7a8,
Htr1f, Nmnat2, Lin7a, Dlgap2, Casr, Astn1, Grem1, Klhdc8a, Kcnc2, Cd200, Wipf3, Osbp2, Lzts1, Golim4, Gnal, Cwh43, Tmem74, Slco2a1, Grin2c, Phactr2, Osmr, Tmem74b, Pik3ap1, Phactr3, Loxl1,
Mei1, Hmcn2, Sobp, Pde4dip, St8sia6, Fam163a, C1ql4, Kcnk3, Slc34a2, Tbr1, Tll2, Frmd4b, Ankrd65, Pcnx2, Or2bd2, Cpne7, Aldh1l2, Add2, Htatip2, Prkcb, Col15a1, Sv2b, Slc44a3, Minar1, Lrrc8e,
Lrat, Slc6a11, Plaat1, Gprin3, Fbln7, Tnfsf13b, Lmo1, Adam12, Rundc3b, Enho, Cd82, Ablim1, Ngb, Cldn10, Camk4, Gm3173, Endod1, Syt10, Slc22a17, Lepr, Dmrta1, Pax8, Atp12a, Sema4f, Phactr1,
Sytl2, Samd11, Gpr150, Shisal2a, Rgs6, Ptgfr, 4930503B20Rik, Rasef, Kcna4, Clec14a, Pde1b, Pdx1, Gpr155, Aatk, Adamts16, Pthlh, Tacr3, Slc39a8, Epb41l4b, Rhbg, Cdh7, Brinp1, Gpr139, Cda, Smpdl3a,
Tmem45b, Svep1, Gm33933, Foxi3, Npr1, Kcnab1, Necab1, Kcnq3, Dpy19l2, Pde8b, Lacc1, Ccdc122, 2510009E07Rik, Sertm1, Tmem171, Wnt16, Ttll7, Slc24a2, Lpl, Hoxd1, Tifa, Cdkn2c, Rspo1, Npr2, Gpr157,
Efemp1, Rbm20, Kl, Dclk3, Npr3, Prokr2, Slc38a11, Pitpnm3, Nmu, Fez1, Mctp1, Dock10, Qrfpr, Nrg1, Plcl1, Sh2d4a, Mdga2, Insm2, Sncaip, 4930444P10Rik, Rnf217, Ptpre, Gpr156, Cdk6, Wdr17,
Rspo4, Ngf, Igfbp7, Rarres1, Ppp2r2b, Ism2, Foxd1, 4930426D05Rik, Drgx, Paqr9, Ptger3, Prkar1b, Cxcl2, Npas2, Mettl24, Htr1d, Grb14, Pls1, Lvrn, Ednra, Il6ra, Gpr101, Hs3st2, Hdgfl3, Gjb2,
Sez6l, Irf6, Nell2, Ccdc185, Sfi1, Perp, Cgrrf1, Tdrd6, Fbp1, Rgl3, Rab37, Kcnt1, Galnt3, Plaat5, Fbxo39, Sctr, Mfsd2a, Copz2, Tmem200a, Pgr15l, Hopx, Fmn1, Id3, Aldh1a3, Nipal4,
Cttnbp2, Pde1c, Htr7, Tmem255a, Tmprss2, Ptprz1, Tuba8, Speg, Irf4, Creg2, Prom1, Fam135b, CK137956, Zfp385b, Krtap17-1, Sdr42e2, Spock2, Glis1, Tex12, Ism1, Tmem121b, Tmem114, Fndc5, Cys1, Xkr4,
Snx25, Grin3b, Tiam2, Rspo2, Prox1, Nptx2, Il1rap, Gpr6, Aph1c, Trpm6, Nwd2, Fbxl7, Igfbp4, Ctsh, Pde11a, Parva, Top6bl, Fam124a, Nod1, Dnaja4, Lrrk1, Ccn3, Mical2, Spata22, Tnfsf11,
Kcne3, Gabrg3, Trp73, Tpm1, Snph, Slc30a10, Sh3rf3, Arhgef28, Ptprb, Cyp4v3, Tafa5, Baiap2l1, Trabd2b, Sdc2, Hspa2, Thbs4, Rgs2, Pitx3, Ntng1, Nkd1, Mpped1, Nrbp2, Ca4, Specc1, Lingo1,
Abtb3, Shtn1, Pfkfb3, Dscaml1, Ccer2, Acot6, Plekhh2, P2ry1, Ntn4, Lrig1, Col26a1, Apba1, Rax, Grin2b, Fbln2, Galntl6, Fam162b, BC030500, Pcdhac2, Col25a1, Cacna1e, Sgpp2, Sema3d, Hs3st1, Grin3a,
Emp2, Dab1, Col23a1, Znrf4, Syndig1, Rbp4, Trpc3, Col4a4, Col4a3, Gab2, Cpe, Adcy7, Twist2, Kdr, Gabrd, Syt16, Ifitm10, Hs3st3a1, Tnfrsf13c, Robo3, Hs6st3, Cldn5, Slc24a4, Kcng2, Cmtm1,
Rab3b, Ptpn5, Plcb1, Naaa, Fads6, Zar1, Ube2e2, Tnfaip8l3, Kcnmb4, Tdrd5, Mab21l2, Cdkl1, Ccser1, Cbfa2t3, B4galnt2, Alox8, Frrs1l, Dpysl3, Pou2af3, Cdh18, Syt2, Hspa1b, Col9a2, St6gal2, Scnn1b,
Tmem200b, C2cd4a, Lox, Adamts17, Ch25h, Unc80, Slc24a3, Arsi, Arhgef4, Wnt1, Plxna1, Rab6b, Doc2a, Ankrd13b, Zfp36l3, Tox2, Dynlt5, Dsp, Trim15, Fam181b, Pde3a, Lhfpl2, Calb2, Trappc10, Lgals3,
Gpr25, Ccdc69, Meiob, Wbp2nl, Gyg1, Potefam3b, Dsc2, Syt17, Kif21b, Crim1, Crygd, Srms, Il7, Fndc11, Gabra5, Gng11, Usp18, Sergef, Egfr, Zmynd15, Myrip, Cxcl5, Pdgfra, Apoc2, Gm13288,
Dcaf12l2, Bmal1, Agtr1a, Zfp488, Zfhx4, Ramp1, Enox1, Insr, Kcnh7, Dlc1, Tppp, Fa2h, Spsb1, Plau, Dennd2d, Snx8, Fbn1, Popdc1, 6330409D20Rik, Spink2, Plppr3, Adra1a, Trim50, Myo3a, Mmp28,
Cyp4x1, Prr15, Map3k21, Krt87, Slfn8, Gria2, Cryge, Crispld2, Spink8, Zfp92, Smoc2, Sh3bp2, Rgs17, Proser2, Arhgef15, Abhd3, Susd4, Rubcnl, Jcad, Wdr86, Syt13, Sstr4, Pnma3, Kif6, Hmgn3,
Sack1f, Epas1, Dkk1, Rbm24, Mesp1, Lyn, Eps8, 6430548M08Rik, Samd5, Rtn1, Parm1, Lrp8, Ascl5, Timp2, Sycp2, Hecw2, Fgf18, Dock3, Cdh8, Zfp697, Thsd7a, Neil3, Ghr, Fndc1, Eif4e3,
Cdkn2a, Cbln4, Zdhhc2, Trim9, Gja3, Dsg2, Ccbe1, Ano2, Rassf6, Ifna5, Gm33887, Gm2832, C130074G19Rik, Rasgef1c, Ptgs2, Psmb11, Ppp1r14c, Gm13279, Gm13278, Atp8b1, Sp9, Ephx3, Arhgap26, Antxr2, Vsx1,
Tgfbr1, Susd5, Ptgis, Itga11, Evi5l, Chn2, Slc25a31, Hs3st5, Emid1, Cadps2, Adamts3, Tac1, Slfn5, Psd4, Podn, Nckap5, Lrmda, Dysf, Dram1, Dnah11, Cemip, Tlcd4, Stk33, Sstr1, Satb1,
Nr2f1, Nipal2, Gchfr, Frmpd1, Clstn2, Syndig1l, Slc25a21, Il20ra, Flvcr2, Fam163b, Areg, Pgcka1, Stx17, Efna3, D930020B18Rik, Cxcl3, Rab15, Nrn1, Crybg1, Cpxm1, Cntn4, Mesp2, Khdc3, Tshz2, Tnxb

Factor: Npm1 (nucleophosmin 1)
